GO term: negative regulation of kinase activity
Species: Mus musculus
Database: Gene Ontology annotations
Description: Any process that stops, prevents, or reduces the frequency, rate or extent of kinase activity, the catalysis of the transfer of a phosphate group, usually from ATP, to a substrate molecule.
Identifier: GO:0033673
Synonyms: down regulation of kinase activity; down-regulation of kinase activity; downregulation of kinase activity
Parent terms: is a negative regulation of phosphorylation; is a negative regulation of catalytic activity; is a regulation of kinase activity
Child terms with annotated genes: negative regulation of protein kinase activity (127); negative regulation of glucokinase activity (4)
Aspect: biological process
Evidence codes: IC inferred by curator; IDA direct assay; IMP mutant phenotype; ISO sequence orthology; ISS sequence or structural similarity

Genes annotated directly (4):
- Hnrnpu (heterogeneous nuclear ribonucleoprotein U): involved in, ISS; ISO
- Ajuba (ajuba LIM protein): acts upstream of or within, IDA (has input Pip4k2b) PMID:15870270
- Tigar (Trp53 induced glycolysis regulatory phosphatase): acts upstream of or within, IC (occurs in cardiac muscle cell; negatively regulates kinase activity) PMID:20935145
- Mstn (myostatin): involved in, IMP PMID:19357233

Genes annotated directly: involved in, ISO (7):
- Csk (c-src tyrosine kinase)
- Dapk1 (death associated protein kinase 1)
- Ddr2 (discoidin domain receptor family, member 2)
- Nprl2 (NPR2 like, GATOR1 complex subunit)
- Prdx3 (peroxiredoxin 3)
- Prpsap1 (phosphoribosyl pyrophosphate synthetase-associated protein 1)
- Wnk1 (WNK lysine deficient protein kinase 1)

Further genes annotated to more specific terms (131):
- Ggnbp2 (gametogenetin binding protein 2)
- Drd1 (dopamine receptor D1)
- Cdk5rap3 (CDK5 regulatory subunit associated protein 3)
- Nup62 (nucleoporin 62)
- Paqr3 (progestin and adipoQ receptor family member III)
- Gprc5a (G protein-coupled receptor, family C, group 5, member A)
- Akt1s1 (AKT1 substrate 1)
- Adarb1 (adenosine deaminase, RNA-specific, B1)
- Rgs14 (regulator of G-protein signaling 14)
- Dnaja1 (DnaJ heat shock protein family (Hsp40) member A1)
- Mllt1 (myeloid/lymphoid or mixed-lineage leukemia; translocated to, 1)
- Obox4 (oocyte specific homeobox 4)
- Dbndd2 (dysbindin domain containing 2)
- Coro1c (coronin, actin binding protein 1C)
- Cd300a (CD300A molecule)
- Cox11 (cytochrome c oxidase assembly protein 11, copper chaperone)
- Shb (src homology 2 domain-containing transforming protein B)
- Nolc1 (nucleolar and coiled-body phosphoprotein 1)
- Wee2 (WEE1 homolog 2 (S. pombe))
- Gadd45a (growth arrest and DNA-damage-inducible 45 alpha)
- Cav1 (caveolin 1, caveolae protein)
- Cdk5rap2 (CDK5 regulatory subunit associated protein 2)
- Gstp2 (glutathione S-transferase, pi 2)
- Pkig (protein kinase inhibitor, gamma)
- Aida (axin interactor, dorsalization associated)
- Spry4 (sprouty RTK signaling antagonist 4)
- Ptpn1 (protein tyrosine phosphatase, non-receptor type 1)
- Ptpn22 (protein tyrosine phosphatase, non-receptor type 22 (lymphoid))
- Nf2 (neurofibromin 2)
- Ptprc (protein tyrosine phosphatase receptor type C)
- Inppl1 (inositol polyphosphate phosphatase-like 1)
- Cdkn1b (cyclin dependent kinase inhibitor 1B)
- Acp4 (acid phosphatase 4)
- Lats1 (large tumor suppressor)
- Zgpat (zinc finger, CCCH-type with G patch domain)
- Hipk3 (homeodomain interacting protein kinase 3)
- Trib3 (tribbles pseudokinase 3)
- Pdcd4 (programmed cell death 4)
- Sfrp2 (secreted frizzled-related protein 2)
- Pten (phosphatase and tensin homolog)
- Tfap4 (transcription factor AP4)
- Srcin1 (SRC kinase signaling inhibitor 1)
- Dusp10 (dual specificity phosphatase 10)
- Chp1 (calcineurin-like EF hand protein 1)
- Rtraf (RNA transcription, translation and transport factor)
- Ptprj (protein tyrosine phosphatase receptor type J)
- Dnajc3 (DnaJ heat shock protein family (Hsp40) member C3)
- Lats2 (large tumor suppressor 2)
- Fem1a (fem 1 homolog a)
- Garem1 (GRB2 associated regulator of MAPK1 subtype 1)
- Rb1 (RB transcriptional corepressor 1)
- Fabp4 (fatty acid binding protein 4, adipocyte)
- Ubash3b (ubiquitin associated and SH3 domain containing, B)
- Adora2a (adenosine A2a receptor)
- Taf7 (TATA-box binding protein associated factor 7)
- Smyd3 (SET and MYND domain containing 3)
- Cep43 (centrosomal protein 43)
- Pcp4 (Purkinje cell protein 4)
- Lyn (Lyn proto-oncogene, Src family tyrosine kinase)
- Agt (angiotensinogen)
- Midn (midnolin)
- Errfi1 (ERBB receptor feedback inhibitor 1)
- Socs4 (suppressor of cytokine signaling 4)
- Gstp1 (glutathione S-transferase, pi 1)
- Ilk (integrin linked kinase)
- Adar (adenosine deaminase, RNA-specific)
- Thy1 (thymus cell antigen 1, theta)
- Adipoq (adiponectin, C1Q and collagen domain containing)
- Hmgcr (3-hydroxy-3-methylglutaryl-Coenzyme A reductase)
- Pkia (protein kinase inhibitor, alpha)
- Mapk7 (mitogen-activated protein kinase 7)
- Ptk6 (PTK6 protein tyrosine kinase 6)
- Itgb1bp1 (integrin beta 1 binding protein 1)
- Mapk8ip1 (mitogen-activated protein kinase 8 interacting protein 1)
- Ptpn6 (protein tyrosine phosphatase, non-receptor type 6)
- Vps25 (vacuolar protein sorting 25)
- Nppa (natriuretic peptide type A)
- Mfsd8 (major facilitator superfamily domain containing 8)
- Daxx (Fas death domain-associated protein)
- Cep85 (centrosomal protein 85)
- Kat2b (K(lysine) acetyltransferase 2B)
- Wnk4 (WNK lysine deficient protein kinase 4)
- Deptor (DEP domain containing MTOR-interacting protein)
- Ptpn5 (protein tyrosine phosphatase, non-receptor type 5)
- Gsk3b (glycogen synthase kinase 3 beta)
- Cdkn1a (cyclin dependent kinase inhibitor 1A)
- Pkib (protein kinase inhibitor beta, cAMP dependent, testis specific)
- Spry1 (sprouty RTK signaling antagonist 1)
- Zfyve28 (zinc finger, FYVE domain containing 28)
- Sfrp1 (secreted frizzled-related protein 1)
- Cdk5rap1 (CDK5 regulatory subunit associated protein 1)
- Npm1 (nucleophosmin 1)
- Sh3bp5 (SH3-domain binding protein 5 (BTK-associated))
- Ppm1e (protein phosphatase 1E (PP2C domain containing))
- Spry2 (sprouty RTK signaling antagonist 2)
- Men1 (multiple endocrine neoplasia 1)
- Dusp7 (dual specificity phosphatase 7)
- Dtnbp1 (dystrobrevin binding protein 1)
- Pkn1 (protein kinase N1)
- Chmp6 (charged multivesicular body protein 6)
- Hnf4a (hepatic nuclear factor 4, alpha)
- Prkar1a (protein kinase, cAMP dependent regulatory, type I, alpha)
- Gskip (GSK3B interacting protein)
- Nf1 (neurofibromin 1)
- Rgn (regucalcin)
- Drd5 (dopamine receptor D5)
- Inca1 (inhibitor of CDK, cyclin A1 interacting protein 1)
- Pycard (PYD and CARD domain containing)
- Gckr (glucokinase regulatory protein)
- Prkca (protein kinase C, alpha)
- Cdkn2c (cyclin dependent kinase inhibitor 2C)
- Fbxo7 (F-box protein 7)
- Ppia (peptidylprolyl isomerase A)
- Socs5 (suppressor of cytokine signaling 5)
- Cdkn2a (cyclin dependent kinase inhibitor 2A)
- Prkrip1 (Prkr interacting protein 1 (IL11 inducible))
- Trp73 (transformation related protein 73)
- Sfrp5 (secreted frizzled-related sequence protein 5)
- Tsg101 (tumor susceptibility gene 101)
- Stk38 (serine/threonine kinase 38)
- Apc (APC, WNT signaling pathway regulator)
- Tsc2 (TSC complex subunit 2)
- Ceacam1 (CEA cell adhesion molecule 1)
- Gadd45b (growth arrest and DNA-damage-inducible 45 beta)
- Cav3 (caveolin 3)
- Casp3 (caspase 3)
- Gadd45g (growth arrest and DNA-damage-inducible 45 gamma)
- Prkn (parkin RBR E3 ubiquitin protein ligase)
- Plec (plectin)
- Il6 (interleukin 6)
- Psen1 (presenilin 1)
